Disease: subcutaneous panniculitis-like T-cell lymphoma
Species: Homo sapiens
Database: GenCC gene-disease validity submissions
Identifier: MONDO:0019475

Genes (1):
- HAVCR2 (hepatitis A virus cellular receptor 2): definitive (autosomal recessive, G2P) PMID:30374066; strong (autosomal recessive, PanelApp Australia) PMID:30374066 PMID:30792187
